Organism: Sus scrofa
Source: Gene Ontology annotations
Aspect: molecular function
Evidence codes: IBA biological aspect of ancestor; IEA electronic annotation

Genes annotated directly (2):
- PAQR7 (progestin and adipoQ receptor family member 7): enables, IBA
- PAQR8 (progestin and adipoQ receptor family member 8): enables, IBA

Genes annotated directly: enables, IEA (13):
ESRRB, ESRRG, OR51E2, RXRA, RXRG, ESR2, PPARA, RXRB, ESRRA, ABHD2, PGR, ESR1, NR2E3

Further genes annotated to more specific terms (3):
GPER1, NR3C1, PDE3A

GO term: nuclear steroid receptor activity
A nuclear receptor activity regulated by steroid binding and modulating the transcription of specific gene sets transcribed by RNA polymerase II.
Identifier: GO:0003707
Parent terms: is a nuclear receptor activity
Child terms with annotated genes: nuclear glucocorticoid receptor activity (1); nuclear estrogen receptor activity (4)
